Regulon: GTL1 binding targets (part 1 of 2)
Species: Arabidopsis thaliana
Database: Plant Cistrome DAP-seq (O'Malley et al. 2016)
Family: Trihelix
Product: GT-2-like 1
GEO sample: GSM1925680
Assay: DAP-seq on PCR-amplified, unmethylated leaf genomic DNA
Peaks: 19310
Target rule: peak summit from 1,000 bp upstream to 200 bp downstream of the gene start

Genes with a peak near their start (6482):
AT2G21235, AT1G49680, AT4G26470, AT5G65660, UVI4-LIKE, AT5G44400, AT3G58570, AT1G18850, ARK3, AT5G43822, AT5G15620, AT1G57550, AT1G77460, AT2G27229, AT5G05180, AT3G11370, AT3G58250, ACS10, AT1G61400, AT2G32030, UMAMIT42, AT1G66855, AT3G01572, DMP7, AT4G14050,
AT3G15570, bHLH093, RKL1, TOP1ALPHA, ASPGA1, AT4G30350, AT1G04830, WAK5, AT2G41870, AT4G30410, AT1G56400, AT1G18090, AT2G20619, MLO3, AT2G41475, AT5G25300, AT1G56423, AT1G28695, AT2G42730, ORS1, AT2G40590, LCR24, EMB2763, CYP710A3, AT1G67590,
AGL13, AT2G43945, IDH1, AT4G21870, AT5G64130, AT5G26912, UGE1, LBD25, ARV1, TMO6, AT4G05250, PUM16, ATBETAFRUCT4, AT4G37210, CPN60A, FD3, AT5G16140, AT1G14190, KCS16, AT1G75163, AT2G42960, AT2G24617, TPPF, AT1G61900, AT4G01090,
AT2G22930, AT4G13790, AT1G11490, AT2G39280, TSO2, AT2G35208, AT4G12980, AT4G08869, AT1G11550, APT4, AT1G27220, AT4G02040, AT5G04270, NAC077, DIR1, TUB6, AT5G25100, AT1G63110, NRT1.7, AT5G49370, LEJ1, AT2G24330, Erv1, XT1, TCP4,
AT1G21930, AT4G33900, TOM5, PTR6, MYB16, AT3G53668, AT5G55040, AT1G68810, WRKY19, CCR3, LCR60, LCR6, AT5G50070, RTFL6, AUG6, AT2G47960, CYP735A1, AT1G30630, AT1G44990, AT5G10910, HAI1, AT4G09432, ROPGEF7, AT1G05615, HB25,
CDC45, AT1G66420, ASE1, FAF3, ASP1, AT5G07260, AT4G19112, ADT4, AT2G37030, AT3G22104, AT5G14430, AT5G63520, AT4G00250, AT3G26616, ARR7, AT1G36940, AT1G42525, AT5G43620, AT1G75388, EMF2, BRCA2B, AT5G15710, EDA5, BBX15, AT1G70782,
CDF2, AT3G49210, AT1G13635, WDR5a, AT1G76550, RLM1, AT4G00940, ROPGAP3, AT1G15770, AT5G44730, AT3G47080, AT4G16451, AT1G15850, TPR1, MIR162b, MYB89, CAT8, AAE2, AT1G73810, AT3G45093, AT2G19160, TPR7, AT1G67510, AT3G07540, HVA22F,
AT4G36860, AT3G24240, AT2G35910, AT1G60690, AT1G63820, AT3G06470, AT5G25790, AT1G15420, DCL4, ECT5, G4, AT1G69510, VHA-A1, AKN2, AT5G51812, AT5G44590, AT5G20840, AT5G48460, ORC3, UBP5, AT3G50280, SUC5, SAE1A, AT2G22821, LOX4,
CAK4, AT2G14635, NSP3, LON2, AT5G42640, AT1G52700, TRM27, AT5G56040, AT4G17713, AT2G21188, GLR2.3, AT2G28400, AT5G27530, AT3G07010, MORF1, MUR4, AT5G41760, AT3G13340, KIPK, BBX27, CCC1, AT1G27435, AT5G57270, MYB104, cwINV4,
NAC015, AT5G28781, VEL1, COV1, LBD40, AT1G10095, AT5G04267, AT1G61270, LINC4, COL3, EMB3011, AT4G09170, AT2G19750, AT2G01810, AT1G52350, AT3G20898, AT3G59130, AT4G02655, AT4G24410, AT1G11220, emb2735, AT5G25960, AT1G70250, AT1G68360, EXT4,
AT1G66860, AT5G20390, CAX6, AT4G35589, RALFL21, AT3G48570, AT5G04500, AT3G07750, AT3G02832, LSM1B, AT2G16015, EXO70D2, RPN1A, AT5G46874, AT4G12825, AT4G10930, BEH3, AT3G01930, PGSIP4, AT2G43730, AT1G49490, PA200, SOS3, TI1, AT2G40802,
AT1G62770, LECRKA4.1, AT5G22920, MPB2C, IQD25, SDE3, AT1G75370, AT1G14630, ROC5, ABCC5, AT4G10895, AT2G26360, AT3G61610, CSLC12, AT5G22555, AT2G32580, AT1G61260, AT4G21660, PBS1, AT4G16970, AT3G46490, AT4G01600, NRT1:2, AT1G08340, AT1G29960,
AT2G34186, AT2G41450, AT3G14172, TIP5;1, KAT5, AT2G41710, AT5G07770, SCRL13, AT1G18810, AT1G03910, ATLP-1, AT1G21395, AT1G22440, AT5G28780, GRF4, AT4G29950, RABA5a, ACT11, AT1G11330, AT2G15327, ERF1, TMT3, AT1G17010, DXPS3, CYS1,
AUG4, AT5G36930, AT3G54760, AT1G29110, AT2G21187, AT4G30060, AT2G38365, AT1G68710, AT4G29970, BGLU29, AT1G52680, AT2G01820, AT1G45243, FAF1, AT1G35516, CRF10, RGLG1, AT2G29654, AT3G05155, FRO1, AT2G15695, OEP7, SEC8, AT3G62900, AT1G65810,
ELIP2, EIF2 BETA, TMK1, AT4G08330, MIR159b, MIPS2, AT1G31540, AT1G10745, PFK5, BRCA1, AT5G62970, BZIP61, AT1G48400, ERF10, AT5G47310, AT3G03430, AT3G66654, AT1G35830, AT3G25680, AT3G15010, AT4G02030, AT4G35820, DD11, AT5G15660, AT4G34560,
TOM20-2, AT5G56075, AT4G19110, sks18, AT1G29770, AT5G18740, NGA3, AT2G39260, AT2G43300, COP1, AT2G23540, MUM4, AT1G20925, LCR75, AT1G20730, AT3G07840, AT2G33490, AT3G05425, CLPS5, CAM5, AT3G16280, AT5G37930, GBF2, HA2, AT3G26922,
ARA6, AT3G46270, AT1G19396, AT4G15475, BBX9, SEN1, AT4G37710, GRL, WRKY58, ABI5, AT4G26170, PAP25, KPL, AT2G31740, CP29, COR27, AT4G40085, AT3G06620, MIR166f, AT5G59105, ATL4, AT2G46930, LSH4, RFL1, AT1G77750,
AT1G21680, PUM15, AT5G27890, JAG, AT3G25610, AT1G68350, AT5G58540, HCF243, AT2G20920, NDL3, AT3G20300, AT5G20580, AT5G12323, AT4G16070, cPT4, AT2G03667, MPK12, AT1G16570, ERF1-3, ABCE2, AT1G18470, AT3G55710, AT5G06700, AT2G19630, PPI2,
AT3G05620, AT5G54620, AT1G52695, MK, AT5G53230, AT5G67620, AT5G28052, AT2G30670, AT1G21990, APT2, PARP1, CAL, AT4G21895, VPS34, AT2G45126, AT5G57120, AT4G13030, AT4G28230, AT3G54290, STOMAGEN, bZIP7, AT3G13630, AT3G30247, PYRD, RAB28,
AT1G30455, RGF4, AT5G66820, LHCB3, AT1G76994, AT5G59210, AT4G09012, CRF2, AT1G71866, AT3G30380, UNE1, BGLU1, OPT2, emb2742, AT3G52390, AT3G12420, AT1G12380, ATK3, AT4G00872, AT5G11416, AT3G02910, TUA2, AT3G45248, AT1G15405, ARASP,
AT1G05770, AT3G54100, AT4G17470, BAN, KIN10, CALS1, AT1G24159, AT5G08650, MAGO, AT3G10526, AT5G19710, AT3G24255, RSH2, AT5G51910, emb2171, AT3G26360, AT4G19865, AT5G15570, ATCES1, ATG8F, AT1G26558, IPMI1, NUDX13, AT1G76660, RIP4,
AT1G68250, AT5G03320, RPL27, ASA2, RBP47B, AT3G58795, BLOS1, DR4, AT-HF, AT4G02550, TAR1, AT1G68470, AIR1, ABI2, ADPG1, EIL3, CYP81F2, AT3G42050, FDM3, AT4G37550, SIP2, DYL1, AT4G36550, AT1G55525, CSD3,
MTP11, MIR395e, VPS35C, AT1G33290, RBL14, AT5G08535, UBQ14, AT3G45540, AT5G54100, AT3G26720, bZIP3, AT4G38370, AT1G76270, AT5G61660, MIR399c, AT2G42365, AT3G07670, AT4G02610, AT2G01720, FEZ, AT1G75620, AT5G57610, AT3G61800, AT3G60300, AT5G56790,
AT4G19150, ALE2, AT3G61950, AT5G43820, MEE9, ACA8, ALDH12A1, AT4G26480, LYK3, AT1G35630, AT4G15242, AT3G10815, AT3G19020, AT3G46540, AAR3, AT2G26840, AT2G05540, TCP3, AT3G15357, AT2G18840, AT5G53487, AT4G14060, AT1G67640, AT4G16530, AT4G15680,
APC3, AT5G05113, MIR169d, POR, LCR61, JMJD5, AT5G44375, AT3G18930, AT3G11773, AT3G58130, FP3, AT2G35345, Mfl1, AT1G67180, EDR2, AT5G38170, HMG1, HB53, AT5G64030, SAM-2, GDPD3, AT4G08039, AT1G17340, AT1G73550, AT2G24950,
AT1G44890, AT1G23100, ACX5, SSP, AT1G61710, AT3G27050, AT1G49952, SDG35, AT1G64142, AT3G23171, CYCD6;1, LBD10, AT5G41400, AT3G48460, AT5G36100, AT4G30150, OZF2, AT1G04300, AT5G56140, AT4G13000, AT2G33010, WOX11, SMU2, AT5G58375, AT4G16442,
TOE2, AT2G07310, AT2G04810, AT1G62060, AT1G21060, AT3G04270, AT2G42920, GHS1, FSD2, AT3G04230, AT1G03280, CYP708A3, MEE55, AT1G31130, LCR20, AT4G02000, AT1G10310, ASHR2, AT1G03810, AT3G43670, EMB3147, G3Pp1, AT2G25169, AT5G62240, AT1G77150,
AT5G60520, AT1G29600, AT5G42470, AT5G59240, AT4G22214, LINC2, XTH17, AT1G74370, AT2G22760, TPS11, ERL1, AT2G33520, AT5G66500, AT2G16890, AT1G20967, AT4G01895, AT3G50925, UGT84A1, AT3G04903, AT4G15390, CRU3, AT1G24388, AT2G35380, AT5G51170, AT3G22870,
PLA2A, TPX2, APX5, SPP, RBL7, AT5G60553, AT2G17880, AT3G15680, AT3G22670, DML1, AGL24, SCL30, AT1G73580, CXIP4, AT3G28155, AT4G24600, AT2G34370, AT5G15300, AT3G61810, AT1G12660, HSFB4, AT1G13605, CCX4, AT1G04810, AT4G30990,
AT4G28340, GLN1.3, HIP1, AT3G43660, ATCAD4, MAKR2, AT3G60810, XID, HAT3, AT1G54095, SnRK1.3, AT5G06060, AT1G22730, AT2G40630, HPT1, ATI2, C/VIF1, EMB2773, AT5G49900, CYCD7;1, AT3G59950, CSD1, AT1G80250, SPX4, CRU2,
AT3G28223, PIP5K2, PYD1, AT4G26701, AT1G22420, AT3G04310, AT1G80810, AT1G64710, AT4G29548, AT2G37130, AT1G80940, AT5G23610, AT5G55070, AT3G20620, AT4G18970, MIR395d, AT4G30020, AT4G11560, MIR169n, AT2G10450, MBD6, AT1G53935, AT5G01320, AT2G35820, MYB120,
AT2G30350, DGK6, AT1G36150, ASN1, AT1G15760, AT2G04220, PUB45, AT5G55180, AT3G48298, AT5G50830, AT1G55630, OPT1, AT5G50915, PBC2, AT3G03790, AT5G02070, AT3G62070, TT12, AT2G28230, AT3G09000, AT5G47700, OFP10, AT1G03890, OFP18, AT4G29710,
AT2G17050, CSLD4, ABCG20, RIN3, AT1G43666, bZIP42, AT5G62900, MYB51, MYB7, LHCA1, AT1G54280, AT2G20360, MYC2, BRM, AT1G69070, NF-YA1, AT3G14200, MAPKKK14, GH3.1, AT2G21680, AT3G17740, AT2G23530, AT1G26815, AT3G05625, DER1,
BPM6, EC1.2, KEA2, CUC2, POR C, SE, AT1G15790, IAA15, AT1G50580, AT1G43040, AT1G11100, AT1G54410, MYB96, PIT1, AT1G03220, CYP89A9, AT4G23680, NAC094, AT5G58610, AT3G02400, NET2B, MLO12, IPP1, AT5G09630, NAC2,
AT1G42470, AT1G66430, AT1G07330, CB5-A, TLP1, AT4G22785, AT3G44510, AT1G45000, AT2G38250, AT1G36732, STY2, AT2G22600, AT5G44572, CYT1, HSFA6B, AT4G27595, AT2G20597, AT3G16560, PAM1, AT1G05510, GA20OX4, AT3G60560, GLX2-5, AT5G17590, AT5G02640,
CRF1, AT2G43530, CAB1, AT5G63710, AT1G55615, LSM3A, AT5G02950, TBL5, AT1G50110, AT4G27810, AT5G60820, COL2, AT1G37020, AT1G77520, GALS1, AT1G36950, AT1G32360, CYP81D1, FT1, PARP2, AT2G22960, TRM17, OFP3, AT2G34185, TOM40,
AT1G80580, AT5G35735, AT4G02733, AT5G39493, ERF38, SBT5.4, AT5G13070, AT4G17998, AT5G52882, AT2G33090, GCH, TRM15, AT4G02210, AT3G17750, AT2G47660, AT3G62820, AT1G28100, EDA30, KAO2, PKL, LBD20, GDU3, AT3G26370, AT4G08230, AT1G01448,
AT3G24460, AT5G13830, AT3G62790, AT4G38781, AT3G18362, AT1G70640, GTA2, AT1G26730, PRORP3, AT1G16860, AT4G11770, AT5G62610, LAX2, AT3G28450, AT4G11610, PGSIP1, AT5G13181, RABA1f, GDI, MTM2, EMF1, CEG, IQD10, AT1G25570, STP9,
AT1G80620, GSR 1, AT1G14170, AT1G47680, GC2, AT5G60150, AT1G73850, AT5G24593, AT2G37362, ATVPS33, AT3G49810, AT1G52618, UGT78D1, SK32, AT1G68080, MYB22, AT1G20530, ERS1, AT5G06350, AT3G49640, AT2G36695, AT3G07850, AT4G11430, AT2G17033, SVL4,
AT3G24860, AT5G57060, YAO, HAT1, KCS3, AT2G22880, FIP2, EMB2217, AT4G18372, AT4G11390, CEL5, VPS2.3, SLY2, LRE, AT2G25780, AT2G01023, AT4G15000, AT5G02920, AT4G30320, AT2G24480, AT2G26135, AT5G17830, AT5G47480, AT1G70150, WDR5b,
LOB, GILT, AT1G55140, AT2G04675, AT2G39590, AT3G63020, AT3G28660, AT5G09710, GAMMA CA3, AT5G08010, TRX1, AT5G57123, PDE345, AT3G57760, AT1G70600, AT4G23330, MYB3R-3, AT1G52855, MIR166g, EMB3003, AT3G14600, GLA1, AT2G36980, AT1G65200, AAE17,
AT1G67130, AL4, CSA1, AT3G12850, AT1G02305, HA3, CYTC-2, U2B'', AT3G44710, AT4G32272, AT4G22790, AT3G45310, CDC20.2, AT1G51035, AT1G70550, AT1G49015, AT5G42190, PUP3, GASA3, AT5G41140, AT4G21902, LUG, AT1G67250, AT3G11960, JAZ12,
AT4G28350, AT5G40981, AT4G23590, PDF1, AT3G56760, AT4G16024, GDU2, LCR72, AT3G02740, AT3G41761, AT4G03010, AT1G63060, LGO, AT5G45180, AT2G15980, AT1G23050, PEN3, AT3G03828, AT4G13450, APK1A, SRD2, AT5G10150, AT2G37520, LGT5, ATA1,
AT3G50560, AT3G55570, BSK2, GRP2, ACS8, RTFL12, UGT89B1, WRKY24, AT5G41685, PLL3, AT5G14230, MAPKKK16, AT5G50410, AT5G45560, AT3G24510, AT3G24760, AT3G52030, AT1G14180, AT2G47895, AT1G30060, MAM1, SCL13, DOT5, AT4G01270, CHB3,
AT3G52250, VAMP727, ABCG24, AT2G39610, AT2G01510, HCF106, HIPP20, SNRK2-8, AT1G71690, AT2G05720, ANNAT4, AT4G09060, AT3G01202, AT1G69420, AT3G19080, SDIR1, AT1G45015, AT1G01320, bZIP75, AT3G02242, EXL6, AT5G44306, SNRK2.9, IAA18, AT1G74860,
SWN, AT2G19050, AT2G20150, AT5G59360, FIP1, AT5G10630, SPHK1, AT4G20250, AT4G16235, AT5G66240, AT1G53950, AUL1, NPGR1, AT1G09490, AT3G17950, AT3G51990, URO, RSL1, AT5G11700, AT1G33607, AT5G42905, JAZ5, DES-1-LIKE, TBL3, AT2G05645,
FPS2, TRM5, AT1G18950, AT1G69190, CYP71A26, FAD3, AGL62, AT3G04470, SHM2, AT5G64170, AT4G35720, AT1G74220, AT4G36600, AT5G18245, IVD, AT1G22680, AT3G06220, AT3G05545, UGT84A2, AT1G54880, LCR35, AT1G18820, AT2G20390, AL6, AT1G71710,
AT5G61120, AT5G55530, AT5G63250, AT1G65295, EMB2654, SLP3, FRO6, AT2G03821, AT1G44940, UMAMIT12, AT2G26730, UEV1D-4, TBL39, AT2G17150, KNAT5, AT4G03728, AT4G25585, AT3G07930, GATL10, AT3G05860, AT5G10200, HLL, PUM23, AT1G30170, AT1G30160,
AT5G58000, CSI1, AT2G33180, AT2G04920, AT3G23020, CPK13, AT3G60480, TLP10, AT2G18540, BLH7, AT3G43490, AT4G36970, AT3G03456, HCF109, NAS2, AT5G20400, SUR1, COBL5, GATA5, CYP77A4, AT2G13273, AT4G12990, AT5G51180, ZIP11, LTP6,
AT1G53801, AT3G27910, XW6, AT1G02710, AT2G34250, AT1G48330, AT5G06550, AT5G56370, SBT3.12, AT4G01455, AT3G57958, LBD41, TPS8, PIP5K4, AGG3, AT5G54340, AT1G68700, AT3G25810, AT4G19950, SCL5, CLPB4, AT5G61345, AT5G26990, AT3G55290, PPC3,
MES8, AT5G54910, AT3G43110, RIP5, CIA2, AT5G54980, MIR166c, AT5G01849, AT4G17280, AT5G19880, AT3G42630, AT2G46550, NRPD1A, AT3G43550, COR413IM1, PDX1.2, AT5G12100, CPSF100, AT2G44670, PCB2, AT1G32220, AT3G25660, AT5G16800, LAC10, CYP702A6,
AT4G33970, AT1G68960, AT1G11765, AT5G45960, PSP, GEK1, RHS19, AT3G52260, AT1G72416, AT4G06744, AT5G40050, AT3G19540, AT5G23760, VEP1, AT1G15450, AT1G51770, AT4G01290, AT4G26910, AT3G05858, AT3G27550, CP12-3, MIR396a, AT1G48230, AT3G08610, RUS2,
AT5G06560, AT1G36730, AT5G55950, AT5G19270, AT2G45540, FAP2, AT1G03030, EXP3, AT1G02870, ZIP6, Phox1, TOM7-2, AT2G18850, AT5G20810, UBP20, AT1G35170, AT2G33300, AT1G25400, AT1G23170, DGK5, UVR8, AT3G62988, AT5G46130, AT3G50651, MYB47,
AT3G17370, AT3G06750, DL1D, AT1G04985, PFK2, LBD42, BTI3, AT3G27555, SUS1, U12, AT5G45280, GDH2, BRXL4, sks7, AT5G48500, AT5G38760, AT2G26882, OEP16-1, AT2G21727, AT3G11880, ARABIDILLO-1, AT1G01310, WRKY18, CRD1, AT4G10280,
DMP1, EMB2752, GT2, RPA, TET12, AT1G52420, AGL48, CYP716A1, PRHA, YLMG1-1, AT5G16640, SRO5, ARF2, AT3G21360, AT3G48480, AT5G62860, AT4G27560, AT1G29640, GAT1_2.1, RHD3, AT5G66720, AT2G18150, PHO1;H1, AT5G20225, AT5G12236,
ATCHX7, SAP18, AMR1, AT5G24352, AT3G04150, ATG8G, AT1G22080, AT3G04860, LDL2, AT4G35730, AT1G52360, GLYI8, PUM17, AT3G50940, AT2G47530, AT3G56010, AT4G14450, AT1G31050, AT4G34881, AT1G15165, AT5G54370, PI4K GAMMA 7, QRT1, LAP2, TIR1,
AT3G55060, ARI13, AT5G59100, AT4G36820, PIR121, ABCB2, AT5G63063, AT2G22805, AT3G09870, NIG, AT3G05327, AT3G44950, AT2G25970, AT5G37010, AT5G65180, AT1G44790, PRP39-2, SKdZeta, AT1G64530, AT4G16835, AT4G16980, AT2G25420, PUP11, AT2G24645, AT3G26670,
MUTE, AT1G47800, AT5G06330, CRK27, CRC, OSB3, ILR1, AT4G03740, AT-HSFA7B, AT1G25480, AT1G33420, AT3G07185, APS2, AT3G02468, DABB1, AT5G53570, AT2G20720, AT1G70780, PUP9, MYB21, SUVH1, AT1G80950, BPM2, AT4G05230, AT2G21180,
FMO GS-OX3, LEC1, CPK25, MAPKKK5, AT5G67130, AT2G46535, APC11, AT4G16765, LARP6c, AT5G47070, AT3G05540, VOZ1, DPBF2, AT3G55795, GAE6, AT2G41050, PAG1, AT3G26950, AT2G39600, AT2G47320, AT3G53490, AT2G26850, AT5G47970, AT2G24990, AT5G47000,
PLC1, cpHsc70-2, SUV2, G18F, AT5G35180, STK, AT5G51030, AT2G25210, sks9, AT1G13940, AT1G62420, AT3G09085, CHX9, pBRP2, AT1G61840, AT3G53400, AT2G44770, XLG2, AT5G55660, AT2G04480, AT2G26940, AT1G07700, AT2G47340, AT5G47590, AT4G26280,
AT3G19360, MCA1, SWEET7, AT1G58265, AT2G30120, AT5G19250, BUBR1, PES2, AT5G01732, AT2G44210, AT5G01110, AT5G56020, AT4G31510, CHR4, LHB1B1, AT5G15200, AT5G06730, AT4G02450, SULTR3;1, SCPL27, AT5G26717, AT5G01660, AT1G53039, EMB2279, AT3G11150,
AT4G16155, PIN6, MDHAR, XYP1, AUX1, AT4G21640, BR6OX2, NET1A, AT5G49860, AT5G56520, CSLB06, AT4G17453, BGLU25, HWS, MIR173, RPA70C, PERK10, AT4G27840, RALFL24, AT1G22651, AT3G27420, AT4G27480, AT3G53402, AT4G27700, AT1G61050,
AT3G48940, AT1G62421, AT5G46320, AT3G13650, AT3G09630, AT2G14692, AT2G26800, PLE, EGY3, AT3G03880, CBSX6, AMT1;4, IRX3, AT2G26240, AT4G36590, AT2G02720, AT3G51270, GolS5, AT4G09970, AT3G19310, BBX10, TET13, J8, AT2G14878, AT4G38010,
AT4G33040, AT3G47560, RSH3, AT5G20820, EDA31, AT1G29580, SPS3F, AT5G09463, AT4G03635, AT1G63410, AT2G27700, EME1B, TRI, AT5G16060, AT1G53100, AT5G63080, AT3G06920, AT1G31258, AT2G16405, AT5G28040, AT3G15860, NAS4, ABCB1, PTR5, AT2G31271,
AT1G67000, AT5G19970, EDA9, MIR837, LFY, AT5G54215, AT5G39960, AT5G53592, AT1G26270, DREB1A, AT2G14440, HON5, NTL8, NRPE3B, AT4G02360, AT5G14470, AT1G35210, G2484-1, XBAT33, LPP3, AT5G10530, AT3G13898, AT3G14780, TOM3, AT5G15980,
AT2G21640, PCS1, AT1G56100, AT5G61228, AT3G17060, AT2G24310, AT5G16110, EXPA21, AT2G17845, AT1G37007, LCR81, AT2G41780, CER10, PAL1, TUB1, AT5G15010, AT5G37760, AT1G02630, AT4G10150, AT3G55020, PUM25, SAC8, GSL12, NDC1, AT3G49310,
AT2G39300, HB22, EMB140, AT4G07825, WIP3, SWEET8, AT2G17760, AT1G26795, AT3G63320, GNL2, AT3G58050, SBT4.12, TSD2, FAR7, MIR169g, AT2G21130, PFA-DSP1, AT5G49780, ING2, VAR3, EDM2, AT5G45630, AT1G44125, SYP52, SYP42,
CRK8, AT5G17510, AT1G10390, NRAMP6, AT1G70100, DDB2, OXS2, AT3G13940, ACT3, PEN2, LCR67, AT3G57630, MBD8, AT1G07870, XBAT35, AT1G74350, AT4G27740, PATL1, PBP1, PIRL9, AT1G68945, GAPC1, AT1G74150, AT3G61763, AT3G44784,
AT5G40060, AT1G66020, AT1G77620, TPI, AT2G13690, AT3G25727, AT5G48175, AT3G49650, AT3G16650, URH2, AT5G63085, ATOZI1, AT3G56060, AT1G23790, LARP1c, AT3G61947, AT3G20920, AT2G44304, HP6, AT3G10820, AT4G19500, MIR167c, NRPB10, BOB1, AT1G02600,
AT2G41233, AT4G26350, AT3G07150, AT1G79030, NUA, AT5G16590, TET17, AT5G26970, NPGR2, AT5G10540, SDC, AT4G03290, AAE5, MGT10, AT2G25565, HB-2, KEA3, AT4G37560, AT2G14070, UGT75B2, GATL4, AT5G49100, AT1G65110, RPI2, CNGC12,
IDN2, AT4G27870, CYP705A3, PAA2, AT1G11410, AT1G16000, ARI1, AT1G20890, AT5G47660, AT1G04990, emb1473, AT5G35698, AT2G27180, AT5G14590, AT3G10970, AT1G73430, TBL1, AT5G26290, AT3G21670, AT2G43445, HAM1, AT5G53110, PPC1, MIR839, AGK2,
AT5G27340, AT1G70050, AT1G64295, AT2G32795, AT5G33370, AT1G06270, AT5G53220, AT5G44574, AT5G56200, AT5G59940, AT5G07152, NFU5, AT3G59926, MYB25, MYB305, AT1G53025, AT3G61723, SWP, WOX14, AT2G13640, MIR168a, AT1G74360, AT4G39050, AT5G27860, AT4G16680,
AT5G53380, AT4G06688, MAML-4, AT1G62510, AT3G43170, AT5G05365, AT1G14910, AGL18, AT2G02590, SHM4, AT4G10140, AT2G19390, GSTU3, PGM3, IDL2, CYP96A5, PPI1, AT2G41730, AT4G05265, ACP3, AT1G21380, CYCA2;4, PIPK10, AT3G27990, AT5G52750,
AT5G24460, ETR1, AT2G20870, AT5G16010, GNA1, AT5G15140, AT5G45775, AT1G22550, AT3G47940, TBL31, AT5G40855, MCM9, AT3G61170, AT2G16005, AT4G04260, AT1G08170, AG, AT2G40240, AAE3, AT2G33845, AT4G30790, HSFA3, ALATS, AT2G26340, AT5G09490,
AT5G17630, ECIP1, AT5G49110, AT1G77910, AT5G54850, AT1G62880, AT5G47050, AT5G64180, AT3G18670, AT3G05050, CAT5, AT5G13410, AT4G21240, AT5G11225, AT1G20360, AT1G21090, AT4G03827, AT1G07990, MLS, AT4G03030, AT3G23650, AT2G28310, MYB57, AT5G46420, CTEXP,
AT5G27495, AT5G54865, AT2G16490, AT5G52530, AT2G24696, AT3G24700, AT1G55880, TRM28, AT5G52390, AT3G03626, AT2G42550, AT3G42850, AT1G36675, AT1G11060, IQD6, AT2G19420, AT5G48540, TIC, TPS03, BOP2, SCI1, AT1G50660, SPL, AT4G32580, AT5G47430,
MYB111, AT2G03955, MKS1, PROT1, MEE15, UMAMIT31, AT1G79390, AT4G39420, AT5G10310, TY1, HVA22C, AT2G40800, SBH1, AGL61, AT4G28260, NAT8, TBL10, AT4G01355, AT1G03106, AT5G26749, NAC017, AT1G29090, AT5G43560, ATS2, AT5G25430,
AT1G50680, FTSH6, ZPR4, AT3G43431, CESA6, PTAC13, PUX4, DEAR3, PGP1, AT2G20723, GH9B14, AT2G19940, AT5G01050, PHT1;2, AGL41, AT2G04520, VAR1, MED32, MNS3, AT1G71528, AT2G17036, RKF1, AT1G69526, TAT3, AT3G59200,
AT5G43400, IBR10, AT2G30840, AT1G61688, AT3G30778, SOS2, AT1G11010, AT1G77640, AT1G60700, LCR7, AT4G03600, AT1G22110, TBL26, AT5G47306, AT1G50140, AT2G05230, AT4G39830, AT1G76720, AT2G15029, PRR7, CYCD4;1, GMI1, GR1, AT1G26620, AT1G31090,
AT2G16300, AT3G19895, SDG38, ABCG21, VAMP728, AT3G62710, BG1, AT1G32950, AT5G26190, AT1G30016, PRP40B, FRA3, CKB1, emb2170, AT2G21230, AT3G44716, AT5G41300, ARC3, AT3G44790, GIS, ICK3, AT1G03760, PDE329, 5PTASE11, AT1G72760,
AT1G74460, AT1G12310, AT4G03470, SHN3, DWF1, AT1G31175, AT1G67360, AT1G46840, AT2G41060, CRK24, AT4G39970, AT5G06490, CYP51G1, LYK4, AT5G39220, AT5G05020, AT1G21200, CNGC7, AT1G30090, AT5G49250, 4CL2, XTH4, AT1G14640, SAC3C, AT3G25030,
CCS, RHL2, AT5G59600, MIR416, AT1G56553, CAX4, GS2, AT5G47530, AT3G22415, AT1G64580, ACP2, AT3G15590, AT4G10500, PnsB2, AT2G38730, AT3G01620, AT1G71700, AT1G56140, LETM2, ROC2, AT2G18110, AT2G03505, AT4G19450, AT5G46500, CYP89A6,
AT4G33560, DRL1, TET14, AT1G71070, UBP4, AT3G57990, CUE1, AT2G25800, AT3G30280, AT5G63135, AT5G19340, AT1G18290, GRP16, FUT5, AT4G39680, LCR46, SCPL51, NET1B, AT1G63830, MYB2, AT4G33550, CSLD6, AT5G08180, AT3G24513, AT1G33250,
SIGE, MIPS3, AT4G30450, SP1L2, AT2G13550, AT2G34480, BLH11, AT3G56408, AT4G13220, AT5G15110, AT1G55260, MYB112, PUM3, GASA2, PID, SUMO1, LBA1, AT5G49120, AT1G11940, AT5G14090, AT5G11960, emb1441, AT1G48953, ER, AT5G01090,
AT5G46040, AT4G29530, BCAT4, AT1G17930, AT1G24147, AT2G29210, AT3G51010, AT5G06830, AT5G39240, AT3G59290, AT5G51800, AT4G10130, SGR9, XRN4, AT1G74205, ESB1, CYP87A2, TRX z, AT5G22794, AT5G53730, SOM, AT2G04039, AT3G30230, AT4G11213, CRK2,
AT2G44020, AT3G49050, AT4G02750, AT1G27070, AT5G44600, AT3G28200, AT1G47410, INT4, AT1G05562, AT4G29600, LCR43, AT2G44410, SCPL19, ABCB26, CDPK2, AT3G09405, AT4G16444, UMAMIT28, AT2G13900, FIS1B, AT1G05660, TT1, NUP155, AT5G28300, AT2G34040,
AT1G67860, IPS1, AT4G17520, AT3G43420, AT3G27470, AT3G30160, AT2G25010, ZIGA4, AT1G03440, AT2G19270, LBD5, PIRL2, AT3G47200, AT4G28300, IRX12, AT3G28410, AT4G17960, AT3G53740, AT1G47670, AT3G28640, AT1G09812, AT1G27040, AT2G03250, AT2G37035, AT1G24000,
P1R3, AGT3, CDC20.1, AT3G12880, AT1G10340, AT3G61720, AT5G56070, AT1G16025, AT4G20150, AT1G09575, AT1G31730, AT1G71430, FCA, RD2, AT1G75166, TRN1, MRH2, AT4G32105, AT4G22750, ARP1, AT4G17085, GLIP5, Phox4, AT1G26300, AT2G02060,
AT1G62130, AT1G65560, AT3G11120, PSL4, WIP4, SDH1-1, AT5G12420, AT4G12432, AT3G32920, JAL23, AT3G49230, AT1G21940, QUA1, AT1G76600, AT5G15948, BRC1, AT3G49460, FLD, ERD10, AT2G33815, AT4G13245, AT3G51940, C4H, AT5G06865, AT3G32090,
AT5G38910, AT1G55550, AT3G17900, AT2G01080, BASS2, AT5G38990, ERD4, SK4, COW1, AT1G23390, SERAT2;1, AT3G24180, UMAMIT34, AT5G54067, IAA20, AT1G05780, AT1G03960, MKK3, AT5G25310, AT1G63295, PDF2, AT5G45120, AT2G41670, AT4G01020, AT2G34350,
hemf2, AT4G21140, AT5G66600, GSTF5, AT2G06020, AT1G50575, CYP5, WRKY2, AT1G76210, BBX21, MUB1, AT2G21380, TT4, RIE1, AT5G45500, AT2G16050, ZAT, AT5G53635, AT3G18190, AT3G16210, HB16, EDR1, AT5G20700, AT5G01365, SAC9,
AT2G02620, AT5G09540, AT1G12030, AT3G23200, AT1G49830, AT3G49960, IDD2, EXO70C2, AT2G36030, AT1G54215, AT5G22560, AT2G33250, AT1G68380, AT5G39870, RLP11, MYB86, IRE1-1, AT4G00990, AT1G18700, AT5G07571, AT4G37900, AT3G06868, AT1G01870, AT5G02550, AT2G24830,
MYB84, RPB5D, AT4G17480, AT4G31490, AT1G23000, AT1G17744, AT3G26910, GSTL3, RAB7A, AT3G19470, AT3G26540, AT4G14350, AT5G35375, ENDO4, AT1G10990, AT5G25230, BBX28, PUP5, EIL2, NADP-ME3, AT3G25640, KCS20, AT3G21330, AT2G36290, LYM3,
KDTA, AT2G32880, PUMP1, AT1G27750, AT5G56480, AT1G75070, CYP86C3, AT1G72410, VIM4, AT5G42430, MVD1, AT1G47820, AT5G37320, CO, AT3G01326, GAMMA CA1, AT5G49665, AT1G76640, DDI1, AT2G20270, ATBCAT-5, CYCB2;4, AT4G32375, AT5G62550, AT1G60590,
AT1G61620, AT4G16450, CBR, ZIP10, AT2G21990, SUN2, AT1G22190, AT4G16650, CSLG2, AT2G12900, AT3G25577, AT2G19790, AT1G10650, AT5MAT, CSLA01, GolS1, AT2G05642, GH9B1, AT2G44310, BS1, GDCH, AT1G77190, ARI3, AT1G68670, VTE1,
RUG1, AT1G09645, AT4G14160, AT3G51290, AT4G01580, AT4G31030, MEE45, AT3G23090, MKK10, DFL1, AT1G23340, PIRL5, AT1G77610, THO5, AT3G56580, CK1, AT5G44520, WPP2, ATCHX1, AT1G15757, AT3G04320, WRKY56, AT5G61520, GDU1, AT4G32060,
AT1G21150, AT2G32275, AT4G11630, AT5G47090, AT5G44290, MIR166b, AT3G59300, GPAT4, TET4, AT3G15870, MIR826a, AT2G34610, AT5G51220, AT1G23160, AT5G28090, PEP7, AT1G57540, AT2G30310, AT5G19240, AT4G00755, WRKY70, AT3G46080, IAGLU, AT3G20370, AT2G47330,
APX2, GLE1, BES1, AT5G24480, BTF3, AT2G11405, AT1G74440, MYB109, LEA, ATCSLB05, AT1G34320, RAD23D, NAC014, AT2G27830, BGLU17, CKI1, ABCC8, AT3G20270, AT5G19580, AT5G18710, HCF101, SRF3, MEKK1, AT1G53380, APTX,
TL29, AT4G06534, ATBET12, BGAL3, STP4, AT1G49840, AT1G47946, AT4G38860, AT4G01610, AT1G08670, NAC023, AT3G47341, AT5G11090, AT5G37900, AT2G14700, MYB106, AT4G29640, PR5, AT2G43740, STR16, PDE337, EME1A, AT3G07700, AT2G38950, LTO1,
CRF12, AT5G57790, AT4G20200, AT5G05300, AT3G20010, AT4G32670, CYSC1, AT4G15610, AT5G46200, AT2G42330, RGP4, XTH8, 4CL1, AT4G33070, AT2G18140, AT3G12290, TRM12, MAP70-4, AT2G34190, AT3G50690, AT1G25550, LBD18, AT5G01570, PRK, AT5G55056,
TEX1, AT1G05930, HSD2, APC4, CYP71B35, AT1G04000, AT5G41750, AT4G28740, AT5G18407, AT3G53235, AT3G49910, PDH-E1 BETA, SEP2, XTH30, AT5G37240, CLE8, AT5G25970, KCS12, AFO, AT5G04600, AT2G24580, TRFL10, AT1G64760, AT1G64590, AT1G64180,
AT5G38830, AT4G20160, FLA8, AT2G32380, NAC6, AT3G50050, ICU2, AT4G01930, AT5G57200, DPMS2, RALFL8, GYRB3, AT1G09710, AT1G22460, AT2G25720, GR-RBP5, RBR1, AT4G26630, AT2G05330, AT4G17310, AT5G45440, AT2G45020, UNE11, AT1G76440, EXPB1,
RPL10B, AT1G67238, AT5G63060, AT1G09010, AT1G55050, RAB8, AT3G57720, AT2G21570, AT5G38960, RTFL2, AT1G69825, AT5G53590, AT3G29260, AT1G75710, AT1G53785, TRFL1, CLPB2, AT5G15400, CSN6A, ENODL14, TCH2, AUG7, AT1G64830, AT2G39710, MYB31,
AT5G23970, AT4G09150, AT1G57610, AT2G20722, CNX2, AT4G22754, TPK4, ASG5, LACS3, TRA2, ZIP12, AT5G41580, AT1G03010, AT2G36170, AT5G13720, CYCD3;2, AT3G62110, AT1G10580, AT2G44140, AT5G21222, AT2G24440, AT1G62030, AT3G05570, DEG13, AT5G45590,
AT3G13610, AT4G24265, AT1G09590, AT5G49448, TUA3, EMB1080, PMEPCRA, AT2G42060, AT2G32220, TIP4;1, AT1G15885, AT4G39470, AT2G16575, AT2G04063, AT1G48840, AT3G15520, AT3G14280, AT1G25275, AT2G21670, UVR3, RALFL26, DI21, AT5G67200, AT4G03165, MYB3,
AT3G57400, BRCA2(IV), AT2G37290, AT5G43066, AT3G31430, AT1G27595, PCK1, NCED5, MEE11, AT1G50060, SHN1, AT4G05260, mtACP2, MAP65-9, LBD35, AT4G11100, GALT1, AT3G49055, AT4G33940, CAX3, AT1G78865, AT1G50603, AT3G12040, XIG, AT5G50150,
AT1G32260, AT1G72130, SCRL26, AT1G31870, RGF5, CYCA2;3, AT4G09890, CXE13, CYP705A13, AT1G54450, EXT3, TAF4B, GATL5, LCR49, AT4G14620, GPAT2, AT3G16270, AT4G08850, AT1G60913, AT1G56720, AT4G17610, SPX3, AT5G14495, AT2G29670, PI4K GAMMA 4,
AT5G47180, AT5G58790, AT1G23149, AT2G29780, AT1G51538, AT1G19373, CKX1, AT3G28610, MED9, RALFL29, AT1G73875, AT3G17998, AT1G68340, AGP31, EFE, OVA1, AT5G54530, AT3G45690, AT1G52900, AT1G02460, CNGC14, ACA.l, AT3G05730, ZIP4, PEX11B,
MYB118, AT4G14301, AT1G05170, AT5G37980, AT1G62422, RCAR3, AT5G27490, AT4G12240, FUM2, AT3G15530, AT1G70220, AT3G02790, AAPT2, SPL12, AT1G77060, MBP2, CDS2, AT5G05090, AT5G37310, DEL2, AT2G41820, RALFL32, AT3G25580, AT5G18590, AT1G53430,
PBB1, AT5G38310, AT5G07620, AT5G26090, PUB12, AT4G33960, MIR842, PHT4;1, DOF4.4, GRF5, AT4G23895, AT4G10010, AT4G34790, AT4G30940, MIR771, AT1G25682, AT1G69828, AT1G69150, ATL2, AT3G27610, AT5G21960, HTA11, DJ1F, AT5G41900, AT2G07240,
AT4G00880, AT1G20735, APG7, AT5G44630, AT1G20300, CYP704B1, PHYE, MYB73, RPL18, AT5G23027, AT1G30710, AT1G31550, NF-YC2, AT1G49390, TT16, AT5G26617, AT1G52615, AT5G10400, AT2G21500, AT3G43900, KUP7, MIR851, RLP46, AT3G03970, CFM2,
MLP34, AT3G05165, CLE14, AT5G66430, TCTP, PYL1, MEE5, CYP710A4, AT3G42565, AT1G70770, AT1G26761, AT3G44940, AT4G32600, AT4G24830, AT4G19530, AUF2, APE2, AT2G37540, AT1G72220, PYRB, AT5G18230, ZAT11, AT5G29560, AT1G02020, AT5G46780,
GGPS2, AT5G16660, TSL, AT2G28690, NF-YB10, NAC060, AT2G03932, AT4G10970, AT1G79660, AT5G59500, AT5G42360, AT1G71980, AT1G17830, GPDHC1, AT5G39990, AT2G39725, AT3G50695, NAC003, AT5G63170, AT5G20260, TOC159, AT2G33390, IIL1, OEP37, AT5G44020,
NAC024, ARI8, TMN6, AT3G18900, BG5, AT5G37560, AT5G24620, SERK5, AT4G14930, AT2G27315, BT3, ETP2, AT4G13230, HSP81-2, AT5G61280, REM22, PCR11, AT2G28270, AT5G15050, AT1G79130, AT2G15270, AT3G59470, WIT1, PHV, LOG8,
AT1G20823, AT5G37380, PDF2.1, AT5G45670, AT5G47950, TIP, TINY2, HYL1, AT3G20690, AT2G20921, AT3G02650, GATA11, RLP55, MSH6, TGA10, ASHH3, AT5G39880, CRCK3, TPR12, AT3G60850, FRS6, MCA2, AT5G23110, AT5G48050, AT1G32760,
cPT9, TCP14, AT4G35680, AT2G19230, DEL3, AT4G32950, AT1G68620, AT5G05100, BZIP9, AT3G43270, FBW2, AT5G17500, AT4G35725, TT2, AT1G64320, AT1G49750, AT3G11180, PTI1-4, LPAT4, AT3G52302, AT1G47770, AT3G30235, PTAC3, IQD11, AT59,
AT2G43310, GTE8, EC1.5, G6PD1, GL22, AT1G67310, WNK3, MIR169h, AT1G31240, AT2G04045, AT4G13575, AT3G15900, RAP2.2, AT1G58410, AT4G32360, ATR2, ASD2, AT1G28080, AT5G48657, AT3G44190, AT3G06200, LECRKA4.2, AT1G09935, BIM1, AT4G08949,
AT4G29650, AT4G02900, CAX9, WRI1, AT2G27520, CYP76C6, AT3G27150, AT2G32850, AT5G24180, TH1, AT2G33160, ADF9, KTI1, AT4G24430, AT1G66530, emb2394, CRK40, AT5G65340, SK5, CHLI2, AT1G17630, AT4G15885, AT1G72800, AT5G03590, AT1G29010,
AT1G73970, AT5G40630, AT5G12050, AT1G15430, AT4G26288, AT1G13410, AT3G43590, AT5G26050, ABCD1, AT3G10240, AT1G02952, AT3G16851, AT5G03380, AT1G19025, ATAF1, SCRL27, AT2G45620, AT4G32370, EIF3A, AT4G31020, AT2G17920, AT3G22968, FIE, AT5G34871, AT5G41250,
AT5G51610, AT1G33810, TEM1, MYB100, AT2G02030, DPB, GRP5, AT5G17390, EXO70H4, NCED9, bZIP2, AT1G02590, NAS1, AtVEX1, ARF9, MSH4, DRG1, EXPA6, AT2G42885, SYP32, PUP1, RIP2, ROC4, TBL9, AT4G12670,
NIK2, AT2G34620, AT4G15790, AT1G61610, AT5G05120, AT3G61200, CLC-A, AT2G24350, APRR4, AT5G26220, AT1G64290, ABI4, EHD1, AT2G26970, BGLU7, AT3G46430, CYP78A7, MS2, CRR7, LigB, AT1G80960, AT2G17240, ASL15, PAP20, CYP705A23,
AT1G77890, AT3G16175, EMB2786, AT1G68845, UGT85A3, AT1G15490, AT5G52410, AT3G47570, AT3G04050, NAC089, AT3G04930, EXPA10, LYM1, AT1G04660, AT4G23120, CYP81K2, PAP3, AUR1, AT1G11112, RALFL14, emb1692, AT2G46040, AT5G59020, MMZ1, KAPP,
NUDT2, ZFP4, AT4G25330, COS1, AT1G45207, AT4G39290, HINT3, AT5G34882, FAH2, AT1G70949, AT1G34640, AT4G21216, AT5G37620, AT5G02360, AT1G01073, AT5G50010, SNL3, MIR845b, MIR156b, AT3G59780, AT5G54531, PXMT1, AT3G19660, AT1G64840, AT3G18360,
AT5G13600, CYP71A22, AT5G37473, AT1G76170, PDIL1-3, NF-YA6, AT2G23450, AT5G28610, MIR779, AT2G45120, WRKY8, AT1G64355, AT1G76520, ECT11, UBC19, RKD5, AT3G03845, AT1G76020, IRX15-L, HIPL2, AT1G30130, AT5G49800, AT1G11020, AT4G32350, CBL1,
PGL1, AT5G17440, AT2G01610, RABE1b, AT3G23633, AT2G34655, ATRER1A, AT1G69572, PE11, cycp3;1, AT2G13350, AGAL1, AT4G23370, AT1G22510, AT4G16745, CH1, RR3, AT3G22710, AT3G27328, AT5G44710, AT2G42485, CYP71A23, AT3G55690, AT3G56680, VGD1,
WTF1, AT5G59830, AT5G18770, AT3G17800, RTL1, AT3G55590, EDS5, PAN, AT5G22040, AT5G54855, AT3G53630, AT1G25240, AT1G80120, AT5G53750, TBL23, RANGAP2, ABF1, AT5G39900, MIR418, AT2G22320, ALMT12, LCR2, AT4G39190, AGL17, AT1G78910,
AT5G50860, AT4G06598, AT2G18420, LPP4, AT4G37880, MAPKKK7, AT4G19180, AT3G61660, AT2G25310, AT3G12100, LCR12, AT3G27320, AT3G57020, SOL1, AT1G21323, NAC061, PMSR3, AT3G42660, UBP27, AT3G44370, PAB6, AT1G60400, CRK4, AT3G20590, AT2G01275,
XBAT31, FLA2, AT1G62320, AT2G34030, AT5G46840, AT1G70450, AT4G31430, AT4G06701, AT3G27400, bZIP, EMB2745, AT1G53625, PERK11, AT1G13970, AT2G37900, AT2G44420, AT4G16150, AT5G45950, AT1G08165, AT1G31720, ZW2, AT2G04020, AT4G25890, AT5G56420, LSM1A,
GATL3, AT1G14010, PI, AT2G19220, AT5G55650, EXPB6, AT5G41401, LHCB2.3, AT5G18700, AT1G22230, SAP, AT5G16720, AT5G20460, AT4G23110, PAF2, AT1G20550, AT1G32520, AT3G58560, AT5G06890, FMO GS-OX4, AT1G76770, AT5G05310, MAN2, AT2G40480, AT5G47620,
KU70, AT3G28990, CHX2, ATMS1, AT1G55360, AGL38, RBP-DR1, AGY1, AT3G12900, AT4G13550, IMB1, AT4G25980, AT5G38710, KNAT2, AT5G33806, TXR1, BCB, CINV1, AT1G31270, NUC, AT1G58170, BETAG4, AT5G26805, AT4G38710, MLP328
